hsa-miR-1226-5p
Homo sapiens, DIANA-TarBase v9

Targets supported by HITS-CLIP (231):
IPO7, RNF208, ZNF354B, KCTD15, KLHL7, HSPA8, NUP160, IRS1, ZKSCAN1, APEX1, MXI1, SMAD1, RC3H2, CCAR2, SYNE2, ATP5MF-PTCD1, ENSG00000272772, DYRK2, GOLGB1, SLC15A4, ENSG00000289517, NCBP3, NECAP1, NEDD4L, AFF4,
SMARCC2, HSPA4, GRM5, GPRIN1, ZFC3H1, DYNC1H1, ZEB2, HECA, PEG3, ITPKB, ADCY6, HTRA1, PUM2, ASAP1, CDKL5, VPS4B, SORBS1, HIPK1, NIPSNAP1, TNRC6B, KLF7, ENSG00000288640, NAV2, RNF149, ELAC2,
ANTXR2, DAG1, FAT3, STX7, NCOA6, LRP1, SEC16A, PTK7, KPNA1, GABARAPL2, TBC1D14, PSMB3, ZFHX2, RAP2B, ATP6V1E1, NDC1, IFRD1, EFNB1, DYNLL2, KLHDC4, ADAM17, SLC41A2, NEUROD6, BLM, ZFX,
EEF1G, RPLP1, DLGAP4, PRX, AFDN, KLHL5, HIGD2A, WIPF3, ADGRL2, ATN1, DNAAF9, NFX1, TAF10, SIX5, XPO7, PLBD2, BCL6, YWHAH, NIT2, FAM117B, EFNB3, MLLT3, MRPL14, LGMN, PIGS,
SIRAL1, ENSG00000255508, PRKD3, LAMC1, CANX, AGO2, LMO4, PTOV1, ARHGAP35, SKP1, FAM171A2, PEG10, ICA1L, CELF2, WDR19, MED1, AHCYL2, SUPT5H, PBRM1, ASTN2, TTC17, KIAA0040, GPR85, LARP4, DCHS1,
DICER1, DOCK7, SAMD8, GGA3, TCERG1, NCBP2, PRDX6, CTNND2, MYL12B, RPS15A, DENND2B, GPI, BCL11B, MMP24, GLUL, ENSG00000198211, POLDIP3, MARK2, ULK1, ACLY, ENSG00000285505, HIPK2, DNER, PI4KB, ABHD13,
SPTAN1, FOXN3, ERH, PKP4, GPRASP2, OPCML, SNX3, DIP2A, BMPR2, EIF2AK3, TP53BP1, REC8, BICD2, EP300, PELP1, RPS14, BTRC, TUBB2A, PRKAG2, CCNI, DDB1, PLXNA4, ACACA, ARHGEF40, PPM1E,
MED14, SRPRA, TANC2, CAPN5, ATP7A, ENSG00000260342, NFIX, XKR4, MAPK7, KLHL22, NCDN, DLG2, SSBP2, PRRC2A, DCC, MT-ND4, NAV1, SLC35E1, HUWE1, CHST11, PTGIS, AGAP1, TUG1, MPRIP, SOBP,
FASN, INTS7, UBR4, TOMM70, GNG3, ATP1A3, SREBF2, MED13, ASNS, STK35, RGS7, STK4, NELL2, PIN1, DYNLT1, RBM12, TET3, EIF3L, NXF1, RNF146, ARHGAP20, UBA52, UBAP2L, ACP2, ANKLE2,
PTPRD, ODC1, PHF1, SZT2, GOLGA5, MLLT11
